Organism: Homo sapiens
Source: CellMarker 2.0
Tissue: Undefined
Condition: Esophageal Squamous Cell Carcinoma

Marker genes (2):
- CD44 (CD44 molecule (IN blood group)): experiment (PMID 21731740)
- ICAM1 (intercellular adhesion molecule 1): experiment (PMID 26571024)

Cell type: Cancer stem cell, Undefined, Esophageal Squamous Cell Carcinoma
Papers: Tumor initiating cells in esophageal squamous cell carcinomas express high levels of CD44. PloS one 2011 (PMID 21731740) | ICAM1 Is a Potential Cancer Stem Cell Marker of Esophageal Squamous Cell Carcinoma. PloS one 2015 (PMID 26571024)
